Organism: Homo sapiens
Source: miEAA, GO Annotations indirect mature

microRNAs (6):
- hsa-miR-204-5p
- hsa-miR-30c-5p
- hsa-miR-1-3p
- hsa-miR-124-3p
- hsa-miR-211-5p
- hsa-miR-379-5p

microRNA set: interleukin-11 receptor binding (GO:0005142)
